ventricular compact myocardium morphogenesis
Mus musculus, miEAA, miRPathDB GO Biological process mature

microRNAs (1):
mmu-miR-211-5p
